Organism: Homo sapiens
Source: miEAA, miRTarBase mature

microRNAs (47):
hsa-miR-548s hsa-miR-371b-5p hsa-miR-130b-5p hsa-miR-1245a hsa-miR-3663-5p hsa-miR-6513-3p hsa-miR-6131 hsa-miR-6843-3p hsa-miR-4659a-3p hsa-miR-4435 hsa-miR-4781-3p hsa-miR-4753-3p hsa-miR-4755-3p hsa-miR-4701-5p hsa-miR-4707-3p hsa-miR-4705 hsa-miR-6844 hsa-miR-8055 hsa-miR-23b-5p hsa-miR-6873-3p hsa-miR-3672 hsa-miR-6817-3p hsa-miR-4797-5p hsa-miR-5001-3p hsa-miR-6864-3p
hsa-miR-6742-3p hsa-miR-483-3p hsa-miR-372-5p hsa-miR-616-5p hsa-miR-3182 hsa-miR-371a-5p hsa-miR-8079 hsa-miR-4659b-3p hsa-miR-6848-3p hsa-miR-4524a-3p hsa-miR-3187-3p hsa-miR-373-5p hsa-miR-4727-5p hsa-miR-588 hsa-miR-129-5p hsa-miR-1306-5p hsa-miR-6738-3p hsa-miR-7110-3p hsa-miR-4454 hsa-miR-5007-5p hsa-miR-23a-5p hsa-miR-6895-3p

microRNA set: NFKBID
